Organism: Danio rerio
Source: Alliance of Genome Resources disease annotations
Evidence codes: IEA electronic annotation

Associated genes (1):
- galk1: implicated via orthology, IEA based on GALK1 (Hsa)

Disease: galactokinase deficiency
A galactosemia that involves an accumulation of galactose and galactitol secondary to the decreased conversion of galactose to galactose-1-phosphate by galactokinase.
Identifier: DOID:14695
Synonyms: deficiency of galactokinase; GALAC2; galactokinase deficiencies; galactokinase deficiency disease; galactokinase deficiency diseases; galactokinase deficiency with cataracts
Parent terms: is a galactosemia
